Abnormality of the breast
Homo sapiens, Human Phenotype Ontology gene annotations

An abnormality of the breast.

Identifier: HP:0000769
Parent terms: is a Phenotypic abnormality
Child terms with annotated genes: Abnormal breast morphology (464); Abnormal breast physiology (9)
Further genes annotated only to more specific terms: 468

Genes in whose patients this phenotype was looked for and not seen (1):
- FOXL2 (forkhead box L2): blepharophimosis, ptosis, and epicanthus inversus syndrome (OMIM:110100, 0/3)
